Relations of Homo sapiens TNIP3 in curated interaction databases, through Pathway Commons

TNIP3 interacts with ALDH9A1 (IntAct) [PMID 19615732]; ATN1 (IntAct) [PMID 32814053]; BMI1 (IntAct) [PMID 34316702]; CCN3 (IntAct/BioGRID) [PMID 32296183]; CNKSR2 (IntAct) [PMID 19615732]; CRYAA (IntAct) [PMID 32814053]; CYSRT1 (IntAct/BioGRID) [PMID 32296183]; DAZAP2 (IntAct/BioGRID) [PMID 25416956, 32296183]; DMWD (IntAct) [PMID 32814053]; FAM161A (IntAct/BioGRID) [PMID 32296183]; FBXO3 (IntAct) [PMID 19615732]; GLDC (IntAct) [PMID 19615732]; HNRNPC (IntAct/BioGRID) [PMID 30021884]; HTT (IntAct) [PMID 32814053]; KIF11 (IntAct) [PMID 19615732]; KLK6 (IntAct) [PMID 32814053]; KPNA3 (IntAct/BioGRID) [PMID 32296183]; KRT40 (IntAct/BioGRID) [PMID 25416956]; KRTAP10-3 (BioGRID) [PMID 25416956]; KRTAP10-8 (IntAct/BioGRID) [PMID 25416956]; LATS2 (BioGRID) [PMID 34133792]; LITAF (IntAct/BioGRID) [PMID 32296183]; LMNA (IntAct) [PMID 32814053]; LRRC47 (IntAct) [PMID 19615732]; LZTS2 (IntAct/BioGRID) [PMID 25416956, 32296183].
TNIP3 interacts with MAGEA2 (IntAct/BioGRID) [PMID 32296183]; MAGEA2B (IntAct/BioGRID) [PMID 32296183]; MAP3K7 (BioGRID) [PMID 32268115]; MCM6 (IntAct) [PMID 19615732]; MTUS2 (IntAct/BioGRID) [PMID 32296183]; NBPF19 (BioGRID) [PMID 32296183]; NDUFS1 (IntAct) [PMID 19615732]; NES (IntAct/BioGRID) [PMID 30021884]; NF2 (IntAct) [PMID 32814053]; NFKB1 (BioGRID) [PMID 14743216]; NOTCH2NLA (IntAct/BioGRID) [PMID 25416956, 32296183]; NOTCH2NLC (IntAct) [PMID 32296183]; NTAQ1 (IntAct/BioGRID) [PMID 32296183]; PIBF1 (BioGRID) [PMID 32296183]; PLSCR3 (IntAct/BioGRID) [PMID 32296183]; PPP2R1B (IntAct) [PMID 19615732]; PPP6R3 (IntAct) [PMID 19615732]; RNH1 (IntAct) [PMID 19615732]; SPRED1 (IntAct) [PMID 32814053]; TAX1BP1 (IntAct/BioGRID) [PMID 25416956, 31515488, 32296183]; TBK1 (IntAct) [PMID 19615732]; TCEANC (IntAct/BioGRID) [PMID 32296183]; TNF (BioGRID) [PMID 32599618]; TNFAIP3 (IntAct/BioGRID) [PMID 17088249, 25416956, 32599618]; TNIP1 (IntAct/BioGRID) [PMID 25416956, 32296183].
TNIP3 interacts with TRIM55 (IntAct/BioGRID) [PMID 31391242]; TRIM63 (IntAct/BioGRID) [PMID 31391242]; TRIM8 (IntAct/BioGRID) [PMID 32268115, 32296183]; UBC (BioGRID) [PMID 18212736]; YWHAB (IntAct) [PMID 19615732]; YWHAH (IntAct) [PMID 19615732]; ZBTB8A (IntAct/BioGRID) [PMID 25416956].